# GO0050501 hyaluronan synthase activity

Organism: Mus musculus
Source: miEAA, miRWalk GO mature

microRNAs (3):
- mmu-miR-340-5p
- mmu-miR-24-3p
- mmu-miR-324-3p
